Organism: Mus musculus
Source: Rat Genome Database disease ontology annotations
Further genes annotated only to more specific terms: 463
Evidence codes: EXP inferred from experiment; IAGP association of genotype and phenotype; IDA direct assay; IEP expression pattern; IGI genetic interaction; IMP mutant phenotype; ISO sequence orthology

Genes annotated directly (263):
- Sin3a: ISO from ClinVar PMID:17576681
- Myh7: IEP PMID:26597775; ISO PMID:1703406
- Mir145a (microRNA 145a): IEP PMID:35139769 | treatment, IEP PMID:35139769
- Hdac2: IEP PMID:18849323; IEP PMID:24526703; ISO from CTD PMID:18625706
- Srsf1: treatment, ISO PMID:26619200
- Slc4a1: IMP PMID:17056673
- Cav3: ISO from CTD PMID:19299911
- Sod2: ISO from CTD PMID:19293248
- Mfn1: treatment, IEP PMID:28503736
- Ubtf: IDA PMID:12885411
- Myh6: ISO PMID:1703406; ISO from CTD PMID:31078745
- Notch1: ISO from ClinVar PMID:16025100 | treatment, IEP PMID:23188126
- Pld2: ISO from CTD PMID:15988127
- Map2k5: IAGP PMID:11387209
- Lyn: ISO PMID:17039281
- Pak1: IMP PMID:22082674
- Rbm10: ISO PMID:30257214
- Crem: ISO PMID:15569686
- Grk2: IEP PMID:23969695; ISO from CTD PMID:11901213 | severity, IMP PMID:25982117
- Ucp2: ISO from CTD PMID:25703824
- Cav1: ISO from CTD PMID:17487232; ISO PMID:17487232
- Cma1: IEP PMID:11828013
- Prkce: ISO PMID:15792354
- Prkcb: ISO PMID:12887134; ISO from CTD PMID:17121852
- Mir223 (microRNA 223): IMP PMID:27226563
- Nkx2-5 (NK2 homeobox 5): ISO from CTD PMID:28973413
- Pin1: IMP PMID:23487407
- Atg5 (autophagy related 5): treatment, ISO PMID:24998254
- Il1b: ISO from CTD PMID:15302781; ISO PMID:15542404
- Tgfb1: ISO PMID:15542404
- Lepr (leptin receptor): ISO from CTD PMID:40753433
- Pik3cg: ISO from CTD PMID:12963636
- Cyp2c52-ps: ISO from CTD PMID:18725507
- Slc2a4: ISO from CTD PMID:22221582
- Ren2: EXP from CTD PMID:12586211
- Myc: treatment, ISO PMID:22000973
- Ltbp2 (latent transforming growth factor beta binding protein 2): IEP PMID:29510080
- Atp2a2: ISO from CTD PMID:11679415 | treatment, ISO PMID:29792884
- Corin: ISO PMID:15191894; ISO PMID:17485366
- Prkcd: ISO PMID:15792354
- Mir208a: treatment, ISO PMID:33605072
- Stox1: ISO PMID:26758611
- Vars2: ISO from ClinVar PMID:25741868
- Htr2a: IEP PMID:20005206
- Prkcz: ISO from CTD PMID:27094369
- Gsk3b: ISO from CTD PMID:17901358; ISO PMID:19318234
- Kdm4a (lysine (K)-specific demethylase 4A): IMP PMID:21555854
- Nos1: ISO PMID:17673519
- Fgf2: ISO from CTD PMID:10491406; ISO PMID:18196276
- Cox5b: ISO PMID:16132109
- Egr1: IMP PMID:16025126
- Htr2b: ISO from CTD PMID:15302781
- Irf4: IMP PMID:23589561
- Mir30b: ISO PMID:23326547
- Ebf3: ISO from ClinVar
- Met: ISO PMID:10489112
- Ctf1: ISO from CTD PMID:18400235
- Trpc6: IEP PMID:23212367
- Cyp1a1: ISO from CTD PMID:18725507 | treatment, ISO PMID:23528973
- Larp7: ISO from ClinVar PMID:25741868
- Kl: treatment, IMP PMID:23225045
- Aoc1: ISO from CTD PMID:6218830
- Fxyd1: treatment, IEP PMID:24218169
- Mapk1: ISO PMID:15607907
- Klk1: ISO PMID:17137568
- Timp4: ISO PMID:10067796
- Pld1: ISO from CTD PMID:15988127
- Irx4: IAGP PMID:11238910
- Apln: ISO PMID:16674982; ISO from CTD PMID:30634441
- Atp1a2: ISO PMID:15644428
- Hand2 (heart and neural crest derivatives expressed 2): IEP PMID:12359233; ISO PMID:12359233; ISO from CTD PMID:29394407
- Sri: IEP PMID:11485922
- Cyp11b2: ISO PMID:15939810
- Mapk8: IEP PMID:12668503
- Cyp1b1: IMP PMID:20805442; ISO from CTD PMID:18725507 | treatment, ISO PMID:20805442; ISO PMID:23528973
- Cpt1b: ISO from CTD PMID:24330405
- Klf5 (Kruppel-like transcription factor 5): IMP PMID:15098654
- Gdf1: exacerbates, IMP PMID:24275554
- Il1rl1: severity, IMP PMID:17492053
- Ramp2: ISO PMID:15680493
- Stat3: ISO from CTD PMID:10618415
- Rcan1 (regulator of calcineurin 1): IAGP PMID:12515860
- Map3k7: IEP PMID:27956576; IEP PMID:32971071; IEP PMID:35490166; 1 more | ameliorates, IMP PMID:30407523 | treatment, IEP PMID:26891723; IEP PMID:31885808; IMP PMID:34733837; 1 more
- Gnaq: IDA PMID:9811897
- Agt: IDA PMID:19779471; ISO from CTD PMID:11403367; ISO PMID:21367774; 1 more | treatment, IEP PMID:23188126
- Sirt6: ISO from CTD PMID:22335191; ISO PMID:22335191
- Pomc: ISO from CTD PMID:19039989
- Creld1: ISO from ClinVar PMID:25741868
- Edn1: ISO from CTD PMID:22198280 | severity, ISO PMID:7771559
- Hand1: IEP PMID:12359233; ISO PMID:12359233
- Vegfa: IGI PMID:12665660
- Gas6 (growth arrest specific 6): ISO from CTD PMID:19564549
- Srd5a1: ISO PMID:12374776
- Ahr: IMP PMID:12665660; ISO from CTD PMID:24247421 | treatment, ISO PMID:23528973
- Ace: treatment, ISO PMID:24342267
- Spp1: IDA PMID:15534078
- Ankrd1: ISO PMID:10904011
- Gata4 (GATA binding protein 4): ISO from CTD PMID:16259952
- Shc1: ISO from CTD PMID:19168439
- Akt1: IMP PMID:12237475; ISO from CTD PMID:24448315
- Kat8: IEP PMID:24802406 | treatment, ISO PMID:24802406
- Epas1: IMP PMID:14608355
- Rrad: IAGP PMID:18056528; ISO from CTD PMID:18056528
- Hmgb1: treatment, ISO PMID:23708738
- Ccnd2: ISO from CTD PMID:15576649
- H19: IEP PMID:27084844; IEP PMID:27317124; ISO PMID:35139769
- Atp5f1d: treatment, ISO PMID:25880160
- Adcy10 (adenylate cyclase 10): ameliorates, IMP PMID:29466442
- Raf1: IMP PMID:22826437
- Brf1: IDA PMID:18420946
- Cs (citrate synthase): ISO PMID:12941647
- Trim63: ISO from CTD PMID:19168726
- A2m (alpha-2-macroglobulin): ISO PMID:12494268
- Dsg2: ISO from ClinVar PMID:16199547; ISO PMID:26708424
- Cd38: ISO PMID:18719074
- Mybpc3: ISO from CTD PMID:22189562
- Vldlr: ISO PMID:8603509
- Aars2: ISO from ClinVar PMID:21549344
- Top3a: ISO from ClinVar PMID:24509834
- Ppp3ca: IAGP PMID:12515860; IMP PMID:21273244
- Bad: treatment, ISO PMID:21921241
- Slc8a1: IEP PMID:17446477; ISO PMID:15615841
- Itpr2: ISO from CTD PMID:20616315
- Bambi: ISO from CTD PMID:29394407
- Acot2: ISO PMID:15292030
- Hrc: ISO from CTD PMID:17030629
- Ndufs3: ISO PMID:24388463
- Lep: ISO from CTD PMID:38906502
- Atg16l1: treatment, ISO PMID:24998254
- Anxa5: ISO PMID:10603972
- Mmp9 (matrix metallopeptidase 9): ISO PMID:17207419
- Map2k6: IDA PMID:15722372; IMP PMID:12750397
- Rps6kb1: ISO PMID:16540832
- Opa1: IMP PMID:22406748; ISO PMID:24388463 | treatment, IEP PMID:28503736
- Ptger2: treatment, ISO PMID:33822473
- Avpr1a: ISO PMID:18467593
- Mrtfa: ISO PMID:25633973
- Trpc1: ISO from CTD PMID:17174323
- Parp2: treatment, ISO PMID:25281201
- Ppargc1a: IMP PMID:14726475; ISO PMID:22105890
- Rpph1 (ribonuclease P RNA component H1): IEP PMID:27317124
- Errfi1: IEP PMID:19204184 | treatment, ISO PMID:19204184
- Gsr (glutathione reductase): treatment, ISO PMID:23528973
- Hif1a: IGI PMID:12665660; ISO from CTD PMID:15942707
- Dll4 (delta like canonical Notch ligand 4): treatment, IEP PMID:23188126
- Glrx3: ISO from CTD PMID:16809552
- Mir30a: ISO PMID:23326547
- Rac1: IAGP PMID:16651530; IDA PMID:16698001
- Tnnt2: ISO from CTD PMID:17556660
- Il6: ISO PMID:15542404
- Hotair: IEP PMID:27317124
- Cabin1: ISO from CTD PMID:11248077
- Postn: severity, ISO PMID:16414453
- Pten: IDA PMID:11448956; ISO PMID:16188065
- Pde9a: treatment, IMP PMID:25799991; IMP PMID:33464954; ISO PMID:28649129
- Hdac8: treatment, IEP PMID:25504627; ISO PMID:23868068
- Src (src proto-oncogene, non-receptor tyrosine kinase): ISO from CTD PMID:18194989
- Nppa: IEP PMID:26597775; ISO from CTD PMID:12224825 | ameliorates, IEP PMID:24275554 | treatment, IEP PMID:23188126; ISO PMID:23905381
- Nppb: IEP PMID:21273244; ISO from CTD PMID:15942707; ISO PMID:16762434 | ameliorates, IEP PMID:24275554 | treatment, ISO PMID:23905381
- Nfe2l2: treatment, ISO PMID:23528973
- Grk3: ISO PMID:20677219
- Mt2: ISO from CTD PMID:11309296
- Mtor: ISO PMID:20861467
- Mmp2: ISO PMID:16327176
- Anxa2: ISO PMID:10603972
- Ogt: ISO PMID:22128088
- Ppara: ISO from CTD PMID:22198280
- Rela: ISO PMID:15728586
- Fhl2: ISO from CTD PMID:25358972
- Pogz: ISO from ClinVar PMID:25741868
- Trpm4: ISO PMID:16966582
- Egfr: IDA PMID:15652507
- Cebpb: ISO from CTD PMID:29266779
- Has2: ISO PMID:18196276
- B3gat3: ISO from ClinVar PMID:16815917
- Pde5a (phosphodiesterase 5A, cGMP-specific): treatment, IMP PMID:15665834
- Fads2: treatment, ISO PMID:24284026
- Cd44: ISO PMID:18196276
- Hsf1: treatment, ISO PMID:25804640
- Star: ISO PMID:19349910
- Sec23b: ISO from ClinVar PMID:19561605
- Stk11: IEP PMID:17098823
- Agtr1a: EXP from CTD PMID:17350036; ISO PMID:10639182; ISO PMID:11324571; 1 more
- Sox4: ISO from CTD PMID:29394407
- Dsc2 (desmocollin 2): ISO PMID:26708424
- Becn1: ISO PMID:23326547 | treatment, ISO PMID:24998254
- Plpp3: ISO from CTD PMID:28982073
- Il6st: IMP PMID:10219240
- Gstm2: treatment, ISO PMID:23528973
- Hmox1 (heme oxygenase 1): ISO from CTD PMID:15226216
- Tnf (tumor necrosis factor): ISO from CTD PMID:15302781
- Hamp: ISO PMID:24424338
- Gstm3: treatment, ISO PMID:23528973
- Camk2d: treatment, ISO PMID:26619200
- Trim44: ISO PMID:35855640 | ameliorates, ISO PMID:35855640
- Loxl1: ISO PMID:17378376
- Mir21a: IEP PMID:32040481; ISO from CTD PMID:17525252
- Adra2a: ISO from CTD PMID:20083574
- Hes1: treatment, IEP PMID:23188126
- Fndc5: ISO from CTD PMID:30703374
- Rock2: ISO from CTD PMID:29394407
- Gsn: ISO from CTD PMID:30240538 | treatment, ISO PMID:30240538
- Atf3: ISO PMID:11485922
- Tbx21: ISO PMID:29564567
- Adra2c: ISO from CTD PMID:20083574
- Map1lc3a: treatment, ISO PMID:24998254
- Itga3: ISO PMID:1835909
- Fgf21: IMP PMID:23771152
- Cyp2e1: ISO from CTD PMID:18725507
- Bmp4: IEP PMID:23747723
- Mir125b-2: ISO from CTD PMID:29122578
- Arnt: treatment, ISO PMID:23528973
- Nos3: ISO from CTD PMID:11504159; ISO PMID:17487232 | treatment, ISO PMID:29331788
- Prkaa2: ISO from CTD PMID:18812163
- Rbck1: ISO from CTD PMID:17121852
- Agtrap: ISO PMID:18725581
- Meis1: IEP PMID:26597775
- Rbp4: ameliorates, IMP PMID:25911613
- Kcnq1: ISO from ClinVar PMID:12566525
- Dmd: ISO from CTD PMID:23297412
- Igf1r: IAGP PMID:18801929
- Agtr1b (angiotensin II receptor, type 1b): IAGP PMID:10639182; ISO PMID:11324571
- Adra1b: ISO from CTD PMID:11278430
- Cyp11a1: IEP PMID:19349910; ISO PMID:19349910
- Ugcg: treatment, ISO PMID:23528973
- Myocd: ISO from CTD PMID:16556869
- Akap5: ISO from CTD PMID:11248077; ISO PMID:11248077
- Rhoa: IEP PMID:17316608; ISO PMID:17184496
- Il18: ISO from CTD PMID:18660453
- Slc25a4: treatment, ISO PMID:17210842
- Prkd1: IEP PMID:24161911; ISO PMID:16648482 | ameliorates, IMP PMID:18287012; IMP PMID:36172952
- Mir23a: IMP PMID:22084234
- Pdgfrb: ISO PMID:11973598
- Ppard: ISO PMID:15728586; ISO from CTD PMID:20075336
- Sirt1: treatment, ISO PMID:25281201
- Idh2: ISO from CTD PMID:27469509
- Dyrk1a: ISO PMID:19906449 | treatment, ISO PMID:24524606; ISO PMID:26619200
- S100a1: ISO PMID:12619862
- Prkca: ISO PMID:15792354; ISO from CTD PMID:21565836
- Igf1: ISO from CTD PMID:10547078
- Sirt4: ISO from CTD PMID:27099261
- Hfe: IMP PMID:28720890
- Tomm70a: IEP PMID:25022898; ISO PMID:25022898
- Plau: treatment, ISO PMID:22160250
- Has1: ISO PMID:18196276
- Gpx3: treatment, ISO PMID:23528973
- Rb1: IDA PMID:18420946
- Cd36: treatment, IMP PMID:26036798
- Ren1: IEP PMID:15367398; ISO from CTD PMID:20429690
- Il33: IEP PMID:17492053 | treatment, ISO PMID:17492053
- Yy1: ISO PMID:15567155
- Npr1: IMP PMID:9405681; ISO from CTD PMID:20881240
- Mir384: ISO from CTD PMID:35510648
- Nme1: ISO PMID:14559858
- Mfn2: IEP PMID:27565029; ISO from CTD PMID:17499311; ISO PMID:27085127 | treatment, IEP PMID:28503736; ISO PMID:27847271
- Kcnd3: IEP PMID:23747723
- Chd7: ISO from ClinVar
- Rapgef3: ISO PMID:18323524 | susceptibility, IMP PMID:25411381
- Srf: ISO PMID:12909581
- S1pr1: ISO PMID:11549339
- Tbx20: ISO from CTD PMID:29394407
- Lif: ISO from CTD PMID:15226216
- Ep300: ISO PMID:23211718

Disease: Cardiomegaly
Enlargement of the HEART, usually indicated by a cardiothoracic ratio above 0.50. Heart enlargement may involve the right, the left, or both HEART VENTRICLES or HEART ATRIA. Cardiomegaly is a nonspecific symptom seen in patients with chronic systolic heart failure (HEART FAILURE) or several forms of CARDIOMYOPATHIES.
Identifier: DOID:9003936
Synonyms: Cardiac Hypertrophy; Enlarged Heart; Heart Enlargement; Heart Hypertrophy
Parent terms: is a heart disease; is a Hypertrophy
Child terms with annotated genes: hypertrichotic osteochondrodysplasia Cantu type (2); geleophysic dysplasia (3); dilated cardiomyopathy (363); Biventricular Hypertrophy (5); Left Ventricular Hypertrophy (165); Right Ventricular Hypertrophy (132)
